Organism: Drosophila melanogaster
Source: FlyEnrichr library GO Biological Process 2018
Set type: genes annotated to a Gene Ontology biological process

Genes (11):
ac, ase, Egfr, l(1)sc, N, pnt, rho, S, spi, svp, wg

Gene list: epithelial cell proliferation involved in Malpighian tubule morphogenesis (GO:0061331)
